LINC02690
Homo sapiens, Enrichr library lncHUB lncRNA Co-Expression

Set type: genes whose expression correlates most with the named gene across public RNA-seq samples
Resource: https://amp.pharm.mssm.edu/lnchub/

Genes (100):
- ADTRP (androgen dependent TFPI regulating protein)
- AEN (apoptosis enhancing nuclease)
- AKAP3 (A-kinase anchoring protein 3)
- ANHX (anomalous homeobox)
- AVIL (advillin)
- BEND3 (BEN domain containing 3)
- BMX (BMX non-receptor tyrosine kinase)
- C13orf42 (chromosome 13 open reading frame 42)
- C19orf84 (chromosome 19 open reading frame 84)
- C19orf85 (chromosome 19 open reading frame 85)
- C1orf141 (chromosome 1 open reading frame 141)
- C1orf146 (chromosome 1 open reading frame 146)
- CLEC4D (C-type lectin domain family 4 member D)
- CPEB1 (cytoplasmic polyadenylation element binding protein 1)
- DAZL (deleted in azoospermia like)
- DDX4 (DEAD-box helicase 4)
- DDX43 (DEAD-box helicase 43)
- DMRT1 (doublesex and mab-3 related transcription factor 1)
- DPPA5 (developmental pluripotency associated 5)
- ELOVL6 (ELOVL fatty acid elongase 6)
- ERCC6L (ERCC excision repair 6 like DNA helicase)
- ERVW-1 (endogenous retrovirus group W member 1, envelope)
- FAM124B (family with sequence similarity 124 member B)
- FAM222B (family with sequence similarity 222 member B)
- FRAT2 (FRAT regulator of Wnt signaling pathway 2)
- GDPD4 (glycerophosphodiester phosphodiesterase domain containing 4)
- GIP (gastric inhibitory polypeptide)
- HDGFL1 (HDGF like 1)
- HELLS (helicase, lymphoid specific)
- HERC5 (HECT and RLD domain containing E3 ubiquitin protein ligase 5)
- HIC2 (HIC ZBTB transcriptional repressor 2)
- HMGN5 (high mobility group nucleosome binding domain 5)
- HTR3C (5-hydroxytryptamine receptor 3C)
- HTR3E (5-hydroxytryptamine receptor 3E)
- HYAL4 (hyaluronidase 4)
- IMP4 (IMP U3 small nucleolar ribonucleoprotein 4)
- IQCF1 (IQ motif containing F1)
- IQCF5 (IQ motif containing F5)
- IRAG2 (inositol 1,4,5-triphosphate receptor associated 2)
- KHDC3L (KH domain containing 3 like, subcortical maternal complex member)
- L1TD1 (LINE1 type transposase domain containing 1)
- LUZP4 (leucine zipper protein 4)
- MEIOB (meiosis specific with OB-fold)
- MKRN1 (makorin ring finger protein 1)
- MYBL2 (MYB proto-oncogene like 2)
- NANOG (Nanog homeobox)
- NANOGP8 (Nanog homeobox retrogene P8)
- NANOS3 (nanos C2HC-type zinc finger 3)
- NLRP9 (NLR family pyrin domain containing 9)
- NMU (neuromedin U)
- NR6A1 (nuclear receptor subfamily 6 group A member 1)
- OOEP (oocyte expressed protein)
- OR14A16 (olfactory receptor family 14 subfamily A member 16)
- OR51B5 (olfactory receptor family 51 subfamily B member 5)
- OR6C2 (olfactory receptor family 6 subfamily C member 2)
- OR7E24 (olfactory receptor family 7 subfamily E member 24)
- PABIR3 (PABIR family member 3)
- PHC1 (polyhomeotic homolog 1)
- PHTF2 (putative homeodomain transcription factor 2)
- PIF1 (PIF1 5'-to-3' DNA helicase)
- PIM2 (Pim-2 proto-oncogene, serine/threonine kinase)
- POU2AF2 (POU class 2 homeobox associating factor 2)
- POU2AF3 (POU class 2 homeobox associating factor 3)
- POU2F3 (POU class 2 homeobox 3)
- POU5F1 (POU class 5 homeobox 1)
- POU5F1B (POU class 5 homeobox 1B)
- PSG9 (pregnancy specific beta-1-glycoprotein 9)
- RBMXL2 (RBMX like 2)
- RBMXL3 (RBMX like 3)
- RGS13 (regulator of G protein signaling 13)
- RGS21 (regulator of G protein signaling 21)
- RNF17 (ring finger protein 17)
- RPL10L (ribosomal protein L10 like)
- SALL4 (spalt like transcription factor 4)
- SH2D6 (SH2 domain containing 6)
- SOCS4 (suppressor of cytokine signaling 4)
- SPATA22 (spermatogenesis associated 22)
- SPMIP9 (sperm microtubule inner protein 9)
- TBPL2 (TATA-box binding protein like 2)
- TCL1B (TCL1 family AKT coactivator B)
- TEAD4 (TEA domain transcription factor 4)
- TET1 (tet methylcytosine dioxygenase 1)
- TMCO5A (transmembrane and coiled-coil domains 5A)
- TRIML2 (tripartite motif family like 2)
- UTF1 (undifferentiated embryonic cell transcription factor 1)
- VENTX (VENT homeobox)
- VRTN (vertebrae development associated)
- WDHD1 (WD repeat and HMG-box DNA binding protein 1)
- WDR62 (WD repeat domain 62)
- ZAN (zonadhesin)
- ZBTB39 (zinc finger and BTB domain containing 39)
- ZFP42 (ZFP42 zinc finger protein)
- ZNF492 (zinc finger protein 492)
- ZNF534 (zinc finger protein 534)
- ZNF560 (zinc finger protein 560)
- ZNF676 (zinc finger protein 676)
- ZNF705B (zinc finger protein 705B)
- ZNF705D (zinc finger protein 705D)
- ZNF723 (zinc finger protein 723)
- ZNF99 (zinc finger protein 99)
